# Highly expressed in Renal cortical epithelial cell

Organism: Homo sapiens
Source: miEAA, Cellular miRNAome Highly expressed mature

microRNAs (8):
hsa-miR-10a-5p, hsa-let-7a-5p, hsa-miR-10b-5p, hsa-miR-21-5p, hsa-miR-22-3p, hsa-miR-92a-3p, hsa-miR-30a-5p, hsa-let-7f-5p
